Disease: Paget disease of bone 2
Species: Danio rerio
Database: Alliance of Genome Resources disease annotations
Description: A Paget's disease of bone that has material basis in heterozygous mutation in the TNFRSF11A gene, which encodes RANK, on chromosome 18q21.
Identifier: DOID:0081365
Synonyms: Paget's disease of bone 2; PDB2
Parent terms: is a autosomal dominant disease; is a Paget disease of bone
Evidence codes: IEA electronic annotation

Associated genes (1):
- tnfrsf11a (tumor necrosis factor receptor superfamily, member 11a, NFKB activator): implicated via orthology, IEA based on TNFRSF11A (Hsa)
